Organism: Homo sapiens
Source: Enrichr library Virus-Host PPI P-HIPSTer 2020
Set type: human proteins that interact, or are predicted to interact, with a virus or viral protein
Resource: http://phipster.org/

Genes (18):
B2M, CD8A, FN1, GRB2, KIR3DS1, LILRB1, LILRB2, SFN, SRC, STAT1, STAT3, VCAM1, YWHAB, YWHAE, YWHAG, YWHAH, YWHAQ, YWHAZ

Gene set: Cowpox virus CPXV020 protein (gene: CPXV020 CDS)
